adhesive
Homo sapiens, Harmonizome dataset GeneRIF Biological Term Annotations

Set type: biological term
Association: gene-biological term associations from literature-supported statements describing functions of genes
Measurement: association by literature curation

Genes (122):
ABCC11, ABL1, ADAM17, ADAM9, AHSG, AJUBA, AOC3, AR, ATP2A2, BCAM, BIRC5, CALML3, CAPN1, CAPN2, CD177, CD226, CD44, CDH1, CDH17, CDH5, CEACAM1, CLDN5, CTNNA1, CTNNB1, CTNNBIP1,
CTNND1, CTTN, CX3CR1, CXCL12, CXCR4, DSG1, DSG3, EPB41L2, EPHA2, EPHB4, ERBB2, F13A1, F3, FERMT3, FGG, FN1, FPR3, GDF9, GLG1, GNA12, GNA13, GP1BA, GP1BB, GP6, GP9,
HMGB1, HOXA7, ICAM1, IFNA1, INPP5D, ITGA2, ITGA2B, ITGA4, ITGA5, ITGAE, ITGAL, ITGAM, ITGAV, ITGAX, ITGB1, ITGB2, ITGB3, JAM2, JUP, KDR, LAMA2, LEP, LYN, MAG, MAPT,
MMP28, MMP3, MUC1, MYH9, NCAM1, NEWENTRY, NF2, PECAM1, PIM1, PKP4, PLA2G2A, PLAUR, PLG, PRKCA, PRKCQ, PTK2, PTK2B, PTPRK, PTRH2, PXN, RAC1, RACK1, RAP1A, RAP1B, ROCK1,
S100A9, SASH1, SELE, SELP, SELPLG, SEMA3A, SERPINE1, SMAD3, ST3GAL4, STAB2, TGFBR2, THBS1, TLN1, TLR5, TMSB4X, TNC, TSC1, TSC2, TSC22D3, VCAM1, VTN, VWF
